Organism: Homo sapiens
Source: Harmonizome dataset Pathway Commons Protein-Protein Interactions
Set type: interacting protein
Association: protein-protein associations from low-throughput or high-throughput protein-protein interaction data
Measurement: association by data aggregation

Genes (813):
RPS6KA3, ATP2A2, BCAP31, PABPC3, FLOT1, KIF1A, DHCR7, PPP2CB, PLEKHA2, ATG7, ATP6V0D1, UGGT1, DNAJA2, SHB, DCTN3, PLS3, PDS5A, SEC31A, SCFD2, DNMBP, PSMC6, ERGIC1, IARS1, SMAD2, ARL1,
SEPTIN10, SWAP70, IPO5, DHX15, SF3A1, RAB5A, PABPC1, PTK2B, ACTN4, PITPNA, DNM2, ADK, PRKDC, GOLIM4, KIF2A, PPP1CB, SNPH, LGMN, CSE1L, CPNE1, ATP4A, PSMD3, LMAN1, USP15, KIF20B,
NIBAN2, PDCD4, XRCC4, CDIPT, TPP1, BLOC1S5, HM13, UNC93B1, AIMP1, CHI3L1, RAB5B, PLEK2, MAPK3, CNN2, ULK3, ESYT1, NUCLEOLIN, ARHGAP4, SPECC1L, PDIA6, DNM1, STX3, CFL1, VDAC2, ARHGEF2,
OGDHL, RAB18, AP2B1, CISD2, RAB10, ATP2B4, NUP50, LDLR, DOCK8, SEPTIN11, MOSPD2, AP1B1, TRIP13, BAZ1B, KLC1, RRAS2, FASN, FLNB, MSH2, RPS6KA2, SLC3A2, STX16, EIF2B3, GFPT2, NAPG,
HNRNPM, RAB6A, IDH1, FNBP1L, ALAD, TRAPPC4, CHAF1B, CNOT11, CKAP5, XPO7, M6PR, ARL2, TUBAL3, NRDC, ANXA4, VAV2, PLAA, RAN, TLN2, DARS1, TUBB4A, RHOC, BUB3, VPS28, MAPKAPK3,
RARS1, GRIPAP1, TARS1, SMC2, PCBP2, MCM2, AP1M1, VPS16, VPS51, CPNE3, SMC4, AHCY, ITM2B, GOSR2, EIF3B, PRKAG1, LIN7C, RAB17, SDF2L1, MTA2, PPP2CA, UQCRC2, CNOT10, DYNC1LI2, SNF8,
FKBP8, SCARB2, IPCEF1, ARF1, POLD1, HEATR3, DYNC1I2, CANX, RHEB, MYO1E, KARS1, DOCK6, GNA13, WASHC2A, IPO7, CDC42BPB, RABAC1, CDC42, SNX14, GAA, IQGAP2, CPSF6, AGPAT5, SEL1L, GNAO1,
CCT2, HAT1, PRKACA, EXOC5, FAF2, SLC7A5, QARS, AFG3L2, IDH2, ATP1A1, EIF2B5, OGDH, CAP1, RPLP0, DCTN2, KPNB1, SEC22B, PLEC, ATP6V1G1, ALDH2, EIF4A1, BABAM2, HSP90AB1, ALDH1L2, SUN1,
GNA11, SLC25A12, PDHA1, PRKCSH, XRCC6, MAPRE1, HSPH1, VPS18, HNRNPR, SQOR, SCP2, SDF2, CTPS2, HSP90AB4P, COPZ1, COPG2, VAPB, RAB13, ANKRD11, RANBP17, PPP1CC, STARD10, CHMP1B, SMAD4, ELMO3,
RALB, CAND1, DGKQ, WASHC5, STX12, RAB14, RTN3, ATP1A4, GFPT1, ELMO2, ATP6V1C2, GPRC5A, CCT7, MAPK14, PRKAB1, RAB7A, EIF4A2, DNAJC9, ADAM10, ACTG2, UBA7, DNAJB11, CCT3, CENPV, CARS1,
STXBP3, MESD, STX4, PSEN1, RANGAP1, PLEKHH1, BIN1, PPP5C, KIF5C, SEPTIN9, ATP6V1E1, ATAD1, LAMP1, EEF1G, PPP1CA, SNX3, STARD5, PPM1A, TUBB8, ANXA1, ARHGEF10L, VPS33B, SH3BP1, DGKK, EIF3F,
GIGYF2, ARHGEF7, VPS4A, EPB41L2, ATM, VAPA, ARCN1, DHCR24, EIF2B1, RHOA, BCCIP, ANXA11, PLS1, TIMM50, IST1, SLC25A24, RMND1, GNAS, COPB2, COPG1, PRKCD, SPTBN1, EXOC6, GMPS, AGK,
ERGIC2, GOLPH3, LCP1, ZWINT, IPO9, PIK3C2B, EPS8, SEC61A1, PGAM5, PLIN3, NRBP1, BLOC1S6, AP1M2, SNX2, PPP4R3A, CKAP4, IPO8, STOML2, PRMT1, RACGAP1, TJP2, SCFD1, RPN1, TLN1, PLEKHA7,
SNX4, NCKAP1L, JAK1, CARD9, ACTG1, PLA2G4B, OTULINL, FAR1, LRCH4, NDUFS1, VPS36, AP3B1, AARS1, VTI1A, IQGAP1, KIF5B, ANXA5, OLA1, HSP90AA1, UBA1, TBC1D4, DOCK1, ABR, AKT1S1, XPO4,
SLC25A13, PHGDH, SEC23A, MYO7B, SEPTIN14, CDC37, VPS35, SERPINH1, LRRC8C, SMC1A, ANXA7, CCND1, NEK9, COPE, CNPY3, FDFT1, TPX2, IMPDH2, GNAI2, NCAPG, CALR, SEPTIN7, ESYT2, COPA, TAP2,
NONO, UBE3C, SEC23B, STAG1, HSP90B1, SYNCRIP, PDIA3, TMED10, GRK2, PABPC4, TRBV12-3, EXOC8, EXOC3, STAT1, HSP90AA2P, GNB1, RAB3GAP1, VAMP3, NIBAN1, SDF4, COG3, KIF4A, TOM1, ATAD3C, CPT1A,
ACOT8, RSF1, UCHL3, PLA2G4A, NRF1, PSMD7, STAMBPL1, ATP6V0C, SIGMAR1, EEF1D, KLC4, TRAPPC3, PPA2, SYK, GARS1, SNX5, SLC30A9, GBF1, DNM1L, PRKACB, HSPA1B, EIF3H, SFXN3, TM9SF1, SAR1A,
BAZ1A, TAGLN2, CHMP2A, PDHB, RAC1, AP1G1, PRKAR2A, EPS8L2, ACLY, EIF2B2, CNOT3, ATP5F1B, VPS37B, PRMT5, MARS1, RAP1A, SYNJ2BP, TRBC1, USP9X, CYRIB, SKP1, RALA, PLOD1, PPP1R7, ACTN1,
TECR, CSNK2A2, RHOT1, CSDE1, PSMD2, LPCAT1, RABL3, EXOC7, ZWILCH, DPYSL2, WASF2, OSBPL10, PPP1R9B, STX18, DHX9, VTA1, CUL4A, RAP2B, CHD3, GSK3B, PFKL, AP3D1, ATP6V1C1, KCTD12, LPCAT2,
HNRNPD, VARS1, IKBIP, MOGS, LRPPRC, RSU1, RIF1, CACYBP, TJP1, ADRM1, ITGB2, SCAMP1, RAB35, ARAP1, HADHB, MAPK1, PITPNB, VAC14, TXLNG, MAP2K3, CYRIA, BCAP29, PDCD6, KTN1, SCYL1,
ATP6V1B2, RAB9A, ATP2A3, SART3, PAICS, PCBP1, GNAI1, RPS6KA1, AP2A1, EIF2B4, SSR4, ERLIN1, HCFC1, RBBP4, OPLAH, TUBB1, ITGAL, SERPINB8, NSF, PFKP, ERLEC1, TRIM24, ACTN3, SCAMP3, EHD1,
CLGN, ZFYVE1, HOOK1, SMARCB1, MYOF, TNPO2, GANAB, CTNND1, CPSF7, PSMD6, PSMC5, KIFC1, TAP1, CHMP5, ARHGAP8, MCM6, RAB19, ACOT11, RAB5IF, MAPK8, IKBKG, SEPTIN2, PGRMC1, DUSP3, OSBP,
TXLNA, NCSTN, CORO7, DST, TRAP1, COMMD3, HGS, CCDC50, MAPK7, VPS4B, CHD4, ATL3, RAB5C, CAT, LGR5, ZMPSTE24, OS9, RACK1, GALK1, RNF5, CHI3L2, EPHA2, ARL8A, COLGALT1, KIF5A,
SEPTIN8, PTPN1, BET1, VCP, RAB8A, VAMP8, ACBD3, CCT6A, CDK1, ATP6V1H, ATP2A1, CAMK2D, RAB21, LARS1, CSTF3, SNX13, ZFPL1, ALDH18A1, DYNC1H1, TFRC, RHOT2, CYFIP2, ANXA9, PSMD11, AHNAK,
MTOR, EXOC4, HSP90AB2P, RABL6, CAPZA1, NRAS, DIDO1, SURF4, TUFM, RASL11A, VASP, MARK2, ARHGAP35, SDHA, ATG5, AIDA, FGD4, PTK2, DDB1, LMAN2, CYFIP1, CCT5, GOSR1, PIK3R1, SACM1L,
ECSIT, RINT1, TMPO, PRAF2, KHSRP, URGCP, RAP1GDS1, BAG6, SNX12, ATP6V1A, ATP2B2, MAP2K4, ARL6IP1, EIF4G1, SCAMP2, ARF4, RANBP1, KIR3DL2, CTSD, WASL, SRPRA, GNAI3, RAB11B, SYNE2, GOPC,
PSMC4, CAPN2, SCCPDH, EIF3D, FRMPD3, SLC1A5, KLC2, VPS25, CLN6, SFT2D3, SGK3, ABCD1, DOCK5, CSNK1A1, SLC25A33, GRK3, ZW10, EEF2, VPS26A, ERLIN2, SEC61B, DIAPH1, LMO7, DNM3, VIPAS39,
IQGAP3, PSMD13, RNPEP, ASAH1, SNX1, CLTC, PRR4, NSMCE3, STX17, TRRAP, ACAP2, EIF4G3, UBC, ILKAP, PHB1, USP8, COG4, RAB33B, MYO1F, SUN2, ATXN10, TRIM28, RRM1, ATP6V1D, ATP1A2,
RNH1, EIF2D, PSMC3, RAB1A, ATP2B1, PLEKHG3, STAT3, EXOC1, RAB43, RABEP1, GNAT3, HSP90AA4P, TUBB3, HADHA, DLST, ATP2B3, CUL4B, VAMP7, ANXA2, GNA12, MVP, SEH1L, PSMD14, HNRNPH1, CTNNB1,
CAB39, LANCL1, VPS33A, PTP4A1, TMEM38B, WDR77, EXOC2, HLA-C, GRB2, LRP10, CLTA, GDI2, PKN2, RAPGEF4, EPS8L3, CDK4, GLYR1, ASPSCR1, GNAL, CDC5L, PDCD6IP, PIN1, CADPS2, NGLY1, CDK5,
IKBKB, STEAP3, PDS5B, STXBP2, XPOT, PPP2R2A, HTT, TNPO1, RBX1, STAM, ACTN2, NOMO1, TP53BP2, PPT1, EFTUD2, ANXA3, PLEKHA5, CCT8, PHB2, ATAD3A, HARS1, IMMT, MCM4, RAB23, CASK,
VPS29, STX5, MYH9, CTPS1, SEC63, CHP1, SMC3, COPB1, ANXA6, HSPA9, DDOST, BZW2, PLEKHF2, KIR3DL1, EHD4, MAPK8IP3, RIMS1, CAPN1, RPS6KA5, XRCC5, DNAJA1, XPO1, HSPD1, NUDC, RAB2A,
GART, SNAP23, PSMD1, PSMD12, USH1C, APEH, UHRF1, ATP1A3, TNFAIP8, USE1, TEC, MAD2L1, CHMP1A

Set: ERGIC3
ERGIC and golgi 3.  (NCBI Entrez Gene Database, 51614)
Link: http://www.ncbi.nlm.nih.gov/gene/51614
